# middle midgut

Organism: Homo sapiens
Source: Harmonizome dataset TISSUES Text-mining Tissue Protein Expression Evidence Scores
Set type: tissue
Association: protein-tissue associations from automated text-mining of biomedical literature
Measurement: association by text-mining

Genes (11):
- TMC1 (transmembrane channel like 1)
- CDH3 (cadherin 3)
- MNX1 (motor neuron and pancreas homeobox 1)
- SLC11A2 (solute carrier family 11 member 2)
- CTRL (chymotrypsin like)
- CTSL (cathepsin L)
- EGFR (epidermal growth factor receptor)
- CP (ceruloplasmin)
- CTSD (cathepsin D)
- HSPA4 (heat shock protein family A (Hsp70) member 4)
- NPS (neuropeptide S)
